# PMC1502453__F5

Organism: Homo sapiens
Source: Harmonizome dataset PFOCR Pathway Figure Associations 2023
Set type: pathway

Hoxc8-regulated transcriptional network in vivo (Pathway Figure Optical Character Recognition, )

Genes (8):
SMAD6, EGFR, CD44, CDH11, SMAD1, HOXC8, SMAD4, EGF

Study: PMC1502453
Link: https://pfocr.wikipathways.org/figures/PMC1502453__F5.html
